Organism: Caenorhabditis elegans
Source: WormEnrichr library Anatomic Associations WormBase 2018
Set type: genes associated with an anatomical structure

Genes (29):
arl-13, arl-6, atp-2, bbs-1, bbs-2, bbs-5, bbs-8, che-13, che-2, cwp-5, eat-20, gly-2, ins-2, klp-6, ldb-1, lov-1, mab-20, mab-21, mab-3, mec-6, nphp-1, nphp-4, osm-12, osm-5, osm-9,
pkd-2, sop-3, stam-1, unc-130

Gene set: R3BR(WBbt:0004033)
